Organism: Homo sapiens
Source: Enrichr library Rummagene signatures
Set type: gene sets mined from supplementary tables of open-access papers
Resource: https://rummagene.com/

Labelled up (1338):
SAMD10, SOHLH1, KAZALD1, MAZ, TUFT1, SLC66A2, PRSS23, SYN2, MYO7A, RIMS2, OIP5, ISLR, INSYN1, MTURN, PIGL, SPC25, TRIM7, AIG1, ADAMTS14, KIAA1217, SERPINC1, PRKCZ, GRIK1, SGPP1, FLNA,
ID4, ARSA, GASK1B, SUOX, SLC2A9, SLC52A3, COL6A2, CRB2, DYNC1LI2, ACADS, RTN2, CNTFR, R3HDM4, CLU, CD79A, HEG1, SSTR2, PCDH7, PMS2, ANKRD65, OPLAH, FAM209A, CD302, CDK1, COL1A1,
ECM2, APH1A, JDP2, ISYNA1, PSIP1, COX11, HS1BP3, ZNF709, POLR2J2, LRP1, COL6A1, ACER3, CRIP1, APOBEC3D, RNF115, ID1, S100A10, ITGA6, GAL3ST1, TRPC6, ZBTB16, PIPOX, ANXA2, OLFML2A, KLHL38,
MTA2, SDHAF3, PTX3, FRRS1L, PTGFR, ALPK2, HK2, SLC22A3, SMAD9, EFS, EPHX1, TJP2, KRTAP5-7, NME4, EDNRB, PITX1, MAP3K8, GPC5, TWIST1, CTSC, RASL11B, PSMD13, C1QL4, CGB5, POGLUT2,
SMARCD3, RAD51, GSTM3, FCGR2C, MPZ, SFTPA2, DDIT4, STBD1, TMCO6, FN1, OXCT2, AKR1B10, EIF4E3, PIM1, MVP, LTBP4, EIF5A2, SIPA1L3, ZNF185, HAPLN3, CXCL14, FSCN1, LRFN4, USP46, MGP,
NODAL, TMEM74, KLF15, SCARA3, PIM2, HLA-DMA, CD1D, SIX2, HCK, MMP23B, APOBEC3H, SSPN, FMO5, AOC2, HAS2, ELOVL2, VIT, DERL3, CNTROB, MAP2K6, HESX1, KCNQ1, PLAAT5, PDZD4, SLIT3,
LOXL1, TGFB3, SLPI, EPB41L4B, POMC, PCLAF, TAC3, MAP3K20, ARRDC2, PRF1, KCND1, UGP2, RASSF3, TUBB2A, PLEC, MMP7, SPATA6, YWHAZ, NEFM, TMEM204, PDE7B, CCL28, ASS1, IMPA2, FHIT,
IZUMO4, APOBEC3F, ELOVL5, RADX, LAMB1, COPS8, ALDH3B1, EIF4E, IL20RB, EEF1A1, ACADL, CDC42EP5, NRCAM, ANKFN1, ABRAXAS1, PALM, EPHX3, LRRFIP1, CHL1, CENPI, ALAD, NID1, MOCOS, PALLD, C5,
TK1, TNS3, EHBP1L1, MT2A, KLF7, STAU2, FBXO32, HS6ST1, LOX, PRH2, TPM4, MIB2, NEFL, INSM1, NUDT11, MUC1, ADCY7, VPS51, G0S2, TCAF2C, ESR2, TRPC1, OTULINL, TBC1D31, GPD1L,
PRKAG2, FKBP1B, PRR7, MAP3K3, ETFB, TMSB15A, RAB20, STN1, TIAM2, TCF7L1, DZIP3, FASTK, SOCS3, RASL10B, ACSL1, PTGER2, TNS2, FMO4, ATP23, UPK3B, ASPN, TLR5, PLXDC1, WDCP, CRISPLD2,
CHML, FOXL1, AGTR1, CRTC1, SLC26A9, PLA2G12A, ACE, SLC2A13, FGFR2, SAMHD1, SFTPC, PECR, GSN, MTERF2, CPNE8, RAD1, CPA4, CHN1, GUCY1B1, MATN3, SERPINH1, MATN2, ITGA8, CDC25C, TUBA1C,
BAG3, BCKDHB, LPAR6, PPDPF, SNAI2, RCAN3, AP1S2, GGT6, LIMS2, MRO, PGGHG, CDC14B, PLA1A, DCT, RPL10L, PRH1, LIN7A, QPCTL, HYKK, ATP1A1, CHSY3, ZEB1, ZNF280C, SFTPA1, MID2,
NPR3, DLX5, TGFBR2, SMN2, MKI67, COL11A1, MAGI3, ALDH2, TF, HPS6, COL1A2, GSTT1, KLHL29, MAPKBP1, ITGA4, CDC42EP3, SDC2, APCDD1, SPON2, CCDC116, PPFIA2, PLD2, CMTM8, LEPROT, BAIAP2L1,
SYTL2, NACAD, HNRNPH1, KCNE4, ATL1, GAS2, TTLL1, LHB, MSX1, ZMYND10, MMP28, CALHM6, KHK, CLHC1, TOX, TNFRSF25, EPHA8, TRIM16L, GSTM1, DMD, CA6, WSB1, ANGPTL4, COASY, ACTA2,
GSTM4, PCDHGA1, CXCL12, TKT, FBXO17, THRA, AGXT2, MINK1, CAVIN2, TNFRSF1A, F2RL2, MOG, CAV1, ADHFE1, OR2A2, IL6R, NYX, ADAMTS1, AHNAK, CMBL, IL15, HFM1, SCUBE2, PCK2, FBLIM1,
ADAMTSL2, THBS3, PADI6, TMEM232, RNH1, ADH1B, TMEM176B, JAZF1, LRRC66, SNED1, CCDC83, SYNRG, ING2, PLA2R1, BCAT2, CLXN, KATNAL2, MTMR11, PENK, CACNB2, LIPA, TRIM50, IRAK4, CGB8, PTGIS,
HACD4, PODN, CYP2D7, MRNIP, MAGEB6B, COPG2, KRTAP13-2, TMUB2, SOCS1, CIBAR1, PHOSPHO1, IGFBP2, TOP2A, HTR3A, SLC44A2, DPEP1, VPREB3, CKM, CNN1, NGFR, GPX5, BGN, CPM, NR0B1, MYL9,
PLTP, GOSR2, CSF1, CXXC5, RPL12, MASP1, MSRB3, FXYD2, PCBP3, OSR2, CAND2, NAV2, PCDHGA5, GALK1, PEAR1, CABCOCO1, MFAP5, EPHA6, PAQR8, STOML1, MARK2, SPATC1, CABYR, SLC22A8, RAET1G,
SLC19A1, STON1-GTF2A1L, RAMP1, KLHDC8B, CHD8, EPHB3, OTUB2, KANK1, FAM89A, FAHD2B, NFIC, MIPOL1, PTPRCAP, EFCAB5, ANLN, UNC13B, PPARG, RPS2, KLK5, TCEA3, GM2A, LEPR, YIF1B, GSTO2, GNG7,
SH2D1A, TMEM8B, RANBP3L, EEF2K, RACGAP1, LBP, MAP3K10, FBLN2, IRF5, HSD17B8, KIF15, TMEM213, PLPP3, ITGB3BP, POLR2J, B3GNT8, RANBP17, KIF5A, ATP13A2, GPHRB, IGFBP5, PCDHB9, IDH2, ABCA8, ALDH3A2,
GSR, PPP1CB, SPAG16, MMD, ATP2B2, TRA2A, AP5B1, LETMD1, SAP25, APOBEC3B, SACK1E, KRTAP5-2, STMN2, OR10G2, GSTT2, PLCL2, DAGLA, GCHFR, ATRIP, PCDHGA2, LDAF1, ABCF2-H2BK1, NUDT6, FGGY, DMPK,
SMN1, TMEM259, CYRIA, KLHL17, PTK2B, PLK1, TMEM121, CAMK2B, DUSP1, SMARCA1, SLC6A2, CDCA2, GPHRA, COL5A2, PODNL1, LTF, ROCK2, RGS22, HBB, PRELID2, KIF20A, PRSS35, PCDHB10, WTAP, ALX1,
RNF151, CCDC28B, GPX3, MPPED2, SESN3, SYN1, IMPDH1, TRPA1, TPD52L1, PLXND1, RETREG1, RASA4B, WFDC13, MAD2L2, SCN2A, BCL3, GPHN, KAT2B, PRC1, A2M, CCM2, IGF2, DIO2, PRB3, SYNPO2,
MYLK, HRCT1, GDF5, PCSK6, ENPP5, GMNC, ADAM8, GUCY1A1, SVEP1, CTDSPL, PRR11, STOX1, SUGCT, MPP1, CCNB2, APBB1IP, KCNAB3, PDGFA, ATG10, GRIK2, WDR1, EIF2S3, PRR29, ROR1, ALG6,
AFMID, DNAH9, SYDE2, GPM6B, NSMF, POU2AF3, MAF, TPX2, AOX1, TUBB4A, RGS9, FLYWCH2, CMTM5, ACTA1, PRB2, LRRC17, ACSS1, CAMK2G, ITIH4, LGMN, RGCC, GLUL, ENAH, KLF10, LMX1A,
PRPS2, RAB40A, USH1G, RHCE, SLC25A12, FBN2, MELTF, ARHGAP27, DYDC2, ELN, CGB3, MMP11, TPGS2, PYGM, SFXN3, TMEM91, PIP, BST1, IRX3, LRRC23, CERCAM, WFDC1, TRIM16, PDE4C, GASK1A,
DGAT2, DCAKD, ADAMTS7, PRB4, LAMA2, ARRDC4, CARS1, CYB5A, COL4A5, CALCRL, APOE, AQP3, PROK1, HILPDA, GEMIN2, FCGRT, TP53, MINDY2, PAPPA, ARHGAP29, PRDM6, ACBD5, EPS8, MMP19, CTDSP1,
MARVELD1, APAF1, FGL2, INTS1, SNORC, ELAVL4, PLPP4, MYO1E, SSBP4, SIMC1, DEPDC1B, MYO3B, MAST4, FOXC2, CCNG1, CNKSR3, AKR1B15, MED12, CLEC4A, EGFL6, MXI1, CDCA3, SGMS2, KRTAP13-4, DIP2A,
MACROD1, TM6SF1, FBXO36, DIAPH2, RFC4, SELENON, CDC14C, PCK1, LSAMP, EFEMP2, ROR2, CD40, TUBA4A, PTGR1, EDIL3, MPND, SLC2A12, KRTAP5-10, RAB31, MAMSTR, CYP26A1, ABTB2, BEND5, EVA1C, DCUN1D2,
POLG, GHRH, TSC22D3, FEZ1, ENDOV, SMAD6, ID2, FZD4, TIMP4, NRG1, DIXDC1, SP1, HCFC1R1, PYGL, FGFR1, MAOA, CDC42EP4, RECK, SIPA1, PIMREG, HOMER2, SPPL2B, IL17RC, SLC38A4, PACSIN3,
MGMT, CPS1, NCAM1, ADGRE2, ADGRF1, LITAF, TMEM100, DLGAP5, ODAD2, PPP2R5D, NEXN, DNAI2, ARHGEF19, CRISPLD1, NFE2L3, TMEM231, NECAB3, NFIX, ANO3, RORB, PAQR4, THY1, GNRH1, ENDOD1, MBOAT2,
MAB21L1, BTBD2, CCND3, EFNA1, DHCR24, HSPG2, SLC27A6, CD14, VPS37B, GLTPD2, SLC1A5, PRMT2, GADD45B, CYP2D6, SLC8B1, GPRC5B, CLEC3B, PCDHGC4, ELL3, FBXL7, PRSS12, CDK16, HAUS4, CDIN1, CGB1,
CCDC69, PLPP7, FANCC, PTPRD, GPR27, BLVRB, ERGIC1, PPEF1, ACTG2, RASA4, GCNT1, RASGRP4, MXRA8, PPP1R14A, SIDT2, KLK12, AR, ABCF2, SLC25A27, JAG1, C5AR1, SANBR, MEF2C, CELF3, HSD17B6,
NUDT10, PCDHB4, ZFP36, SLC16A14, CNN2, MT1X, APOBEC3G, HSDL2, LMNB1, ADAMTS2, TSHZ1, FOXO1, CGB7, CDK12, EYA1, RHD, SHISA4, OSGIN1, NEIL2, SPTBN1, COL6A3, FRAS1, VCAN, LNPK, PARD3,
DNAJB4, DNAJC30, EHBP1, ADAMTSL4, ECI1, PDE3B, FAHD2A, SGK2, SYTL1, CACNB1, DENND2A, RPA3, RDM1, UCMA, RETSAT, USP13, RAB40C, AAMDC, PCDHGA11, ADH1C, SOBP, APOL6, MAP1LC3A, NAP1L3, OLFML3,
ACVR2A, SH3D19, RGP1, ADM, ADRA1B, PTPN12, KAZN, AZGP1, PCDHGC3, GPS1, BMP1, TMEM64, STXBP6, RTP2, JAKMIP2, SNTA1, LYPD6, RAET1E, TSPAN8, ANXA2P2, SLC66A3, MAPK3, ITGBL1, CDC14A, OPRM1,
SCGB3A1, PCOLCE2, ELOVL3, PRB1, YOD1, CRIP2, DBP, TBXAS1, SEPTIN6, GULP1, PDLIM2, RPL13, IFNAR2, LAD1, CPE, TMEM37, RHOBTB1, ZFP2, ZDHHC9, PIR, ABCB6, LDLRAD3, XIRP2, HADH, TMEM178A,
L2HGDH, MAP1B, RASD1, OGDH, SKA3, ANKEF1, MAOB, GTF2A1L, CYTL1, PPIC, HSD11B1, PTGER3, ACTC1, CDKL4, VCL, GLI1, BEND6, MGST2, TAF9B, SEPTIN4, HAUS7, LAYN, DRAM2, MYH9, LHCGR,
PLPP1, GALNT15, SLC44A3, EPHX2, STON1, CENPH, OSTF1, PTPRU, GSTT2B, JCHAIN, ARHGEF39, IQSEC2, ADAMTS3, ZNF395, FA2H, CCDC170, RAET1L, CD72, GPC3, CD209, GCAT, GLDN, SHMT1, SEMA4B, ALG1L2,
TIPRL, FLRT3, TDRD6, B3GALT4, ABCC3, FHL1, SCTR, SCARB1, TAGLN, COL3A1, EPHB4, TMEM44, DIPK2A, KRT77, FBN1, RPS6KA2, AFAP1L1, SLC43A2, SSH2, SIRAL2, PURG, GPR21, CENPP, MAGEB6, ACADVL,
WDR86, AEBP1, ANKS1B, MMP13, EGLN3, HAPLN1, SEZ6L2, FUOM, PCTP, DOK5, SEPTIN9, GRAMD1C, STAT3, FBXW4, ITM2C, SLC7A8, PSORS1C2, PRKAR2B, PCDHGB2, RARRES2, GFPT2, FKBP5, CDH15, EEF1A1P5, CRYAB,
CDKN2A, SELENBP1, ROGDI, KIFC1, HHIPL1, CEP350, KIF26B, ST8SIA1, KLF6, ME1, USH1C, SLC25A1, ZBP1, FGA, DPCD, SPAM1, MACROD2, SYNC, ALOX15B, USP44, OMP, EFEMP1, HS3ST1, PAX9, RRM2,
RHOD, HBD, SORD, PSRC1, NPRL3, SFRP4, PLXNB2, NFIA, ADH1A, MDM2, ACTL9, ARL4A, FCGR2B, FAM209B, MRPS18A, PRPS1L1, HR, MLF1, SLC44A1, PCDH18, OR4D10, NAT14, PRKAG3, PPP1R3C, SLC22A17,
RHOBTB3, TMEM200C, CYB5R3, EML4, ADRA2A, SELENOP, NNT, FECH, PDK4, PHKA1, HES7, COL15A1, CLIC3, MFGE8, CAMK2D, PBK, FGF12, RNF44, TCAF2, UBR3, TBL1XR1, HHEX, SGSM1, U2AF2, TXNIP,
ELANE, FGD6, OR1M1, SSBP3, ACTN1, BLMH, GRK1, SMYD4, RNF141, PDLIM5, CYP4X1, NPTXR, TLE2, TGFA, DAAM2, MAPT, RPL31, ADGRE5, SGCA, OPN1SW, H2BW1, SAA1, INA, MEIOB, LRRC31,
NEBL, TRAF1, CDKN3, PTPDC1, SYNE2, ARHGAP8, PDZK1IP1, ZNF319, PPP1R12B, PSMA1, RSKR, BMP6, ADAMTS9, CYP39A1, HSPB1, UTS2B, IL10RB, COL18A1, RAB40B, CPT1A, CALML4, ASCL1, OSR1, SOWAHD, CPZ,
CENPA, CAVIN1, BCAT1, TSPEAR, OPN3, DNAI3, TOM1L1, CAMKK2, ZNF467, FCGR2A, ENPEP, STK17B, MANEAL, DEPTOR, PDLIM1, KCNMB4, ATP6V1G2, HLX, CCNA2, PYGB, CORIN, GLS, S1PR1, CYTH3, FBLN1,
SHF, PIANP, NT5DC2, IL16, SHISA9, HAAO, ERI2, SLC39A4, HMGCLL1, ALG1, EEF2, AMN, SNX32, IMPDH2, SEL1L3, ADARB1, MRPL43, RNASE4, REV3L, NNMT, MAN1C1, SEMA7A, RAB25, NEIL3, MEST,
CRHR1, RBP1, PRR5L, LYRM7, CHD3, ARAP1, PRR5, SORBS3, AGL, SULF2, A4GALT, PNMA2, SLC9A9, CNTNAP1, ALDH4A1, MYO10, CDNF, FRZB, LPCAT3, LPL, EPHA3, SLC25A23, CUTC, RANBP2, FES,
TUBB3, TMEM59L, BBS9, ACTG1, IL11RA, CEP68, RASSF4, BARD1, PDE5A, AMPH, GSTM5, CXCR2, UBXN10, RAB12, LSS, CHID1, PTGDS, SPARC, CHRDL1, APOD, DCN, USP53, FAM162B, LAMA4, TMEM150C,
INSR, SOWAHA, ANKRD44, LINC02210-CRHR1, MNS1, ABLIM1, APOA1, ABO, NEK3, SPATA7, ADK, CDCA8, SAA2, SYNGR1, SNAP25, TANC1, SLC5A4, POLR2J3, NNAT, SELENOW, ALCAM, NFIB, ACSS2, LRIG1, SNX18,
MAMDC2, SYT10, SACK1D, PMP22, AGPAT4, COTL1, GYS1, CARTPT, MSI1, NOD1, ALPL, PAPSS2, RAP1GDS1, DDB2, EIF2S3B, TRABD2B, CCDC80, GSTM2, YBX2, RHOB, RDX, NR1H3, HERPUD2, SLC5A3, ARID5B,
SYCE2, RAB40AL, DCLK1, CIDEB, PDCD4, MED19, ID3, FLI1, PABPC4L, CRYM, PPP1R3G, NMT2, MCMDC2, VSTM4, CTRL, DSCC1, SLC5A9, AKAP13, ADIG, BAALC, CGB2, SCP2, RHOJ, TMEM38A, CCDC74B,
CREBRF, CKB, COL4A6, MRGPRF, FAM149A, RALGDS, CCDC74A, GLIPR1L2, SYVN1, ERVFRD-1, ANGPT1, SNAPC2, NUSAP1

Gene list: PMC8725252-12864 2021 8243 MOESM6 ESM.xls-up Exp Vs Ctrl-Unnamed 8
Study: PMC8725252
